# MCF2L-AS1

Organism: Homo sapiens
Source: Enrichr library lncHUB lncRNA Co-Expression
Set type: genes whose expression correlates most with the named gene across public RNA-seq samples
Resource: https://amp.pharm.mssm.edu/lnchub/

Genes (100):
- ABHD16B (abhydrolase domain containing 16B)
- ACTL10 (actin like 10)
- ADAT3 (adenosine deaminase tRNA specific 3)
- AHCY (adenosylhomocysteinase)
- ALG12 (ALG12 alpha-1,6-mannosyltransferase)
- ANAPC11 (anaphase promoting complex subunit 11)
- AP1M2 (adaptor related protein complex 1 subunit mu 2)
- ARRDC1 (arrestin domain containing 1)
- ASCL2 (achaete-scute family bHLH transcription factor 2)
- ATP5F1D (ATP synthase F1 subunit delta)
- C19orf73 (chromosome 19 open reading frame 73)
- C6orf136 (chromosome 6 open reading frame 136)
- C8orf82 (chromosome 8 open reading frame 82)
- CAPN10 (calpain 10)
- CARS2 (cysteinyl-tRNA synthetase 2, mitochondrial)
- CENPX (centromere protein X)
- CFAP92 (cilia and flagella associated protein 92 (putative))
- CIMIP2A (ciliary microtubule inner protein 2A)
- CLDN3 (claudin 3)
- COMTD1 (catechol-O-methyltransferase domain containing 1)
- COPE (coat protein complex I subunit epsilon)
- COX5A (cytochrome c oxidase subunit 5A)
- COX6A1 (cytochrome c oxidase subunit 6A1)
- COX8A (cytochrome c oxidase subunit 8A)
- CRB3 (crumbs cell polarity complex component 3)
- CYB561D2 (cytochrome b561 family member D2)
- CYC1 (cytochrome c1)
- DPM3 (dolichyl-phosphate mannosyltransferase subunit 3, regulatory)
- DUS1L (dihydrouridine synthase 1 like)
- ENDOG (endonuclease G)
- ENTPD6 (ectonucleoside triphosphate diphosphohydrolase 6)
- ESRRA (estrogen related receptor alpha)
- FBXL8 (F-box and leucine rich repeat protein 8)
- GMPPB (GDP-mannose pyrophosphorylase B)
- GPR35 (G protein-coupled receptor 35)
- ICA1 (islet cell autoantigen 1)
- IDH3G (isocitrate dehydrogenase (NAD(+)) 3 non-catalytic subunit gamma)
- IFRD2 (interferon related developmental regulator 2)
- KDF1 (keratinocyte differentiation factor 1)
- KRTAP5-1 (keratin associated protein 5-1)
- KRTCAP3 (keratinocyte associated protein 3)
- LLGL2 (LLGL scribble cell polarity complex component 2)
- LSM7 (LSM7 homolog, U6 small nuclear RNA and mRNA degradation associated)
- MACROD1 (mono-ADP ribosylhydrolase 1)
- MCRIP2 (MAPK regulated corepressor interacting protein 2)
- MMEL1 (membrane metalloendopeptidase like 1)
- MPST (mercaptopyruvate sulfurtransferase)
- MRPL41 (mitochondrial ribosomal protein L41)
- MRPL57 (mitochondrial ribosomal protein L57)
- MRPS2 (mitochondrial ribosomal protein S2)
- MRPS26 (mitochondrial ribosomal protein S26)
- MRPS34 (mitochondrial ribosomal protein S34)
- NPRL2 (NPR2 like, GATOR1 complex subunit)
- OVOL2 (ovo like zinc finger 2)
- PCBD1 (pterin-4 alpha-carbinolamine dehydratase 1)
- PGAP6 (post-GPI attachment to proteins 6)
- PHB1 (prohibitin 1)
- PLEKHJ1 (pleckstrin homology domain containing J1)
- PLPP2 (phospholipid phosphatase 2)
- PRR5-ARHGAP8 (PRR5-ARHGAP8 readthrough)
- PTGES2 (prostaglandin E synthase 2)
- REPIN1 (replication initiator 1)
- RPL18A (ribosomal protein L18a)
- RPL29 (ribosomal protein L29)
- RPL7A (ribosomal protein L7a)
- RPP25L (ribonuclease P/MRP subunit p25 like)
- RPS15 (ribosomal protein S15)
- RPS2 (ribosomal protein S2)
- SAXO5 (stabilizer of axonemal microtubules 5)
- SDF2L1 (stromal cell derived factor 2 like 1)
- SFXN4 (sideroflexin 4)
- SIGIRR (single Ig and TIR domain containing)
- SLC25A10 (solute carrier family 25 member 10)
- SLC25A39 (solute carrier family 25 member 39)
- SLC25A6 (solute carrier family 25 member 6)
- SLC26A6 (solute carrier family 26 member 6)
- SLC29A2 (solute carrier family 29 member 2)
- SLC33A2 (solute carrier family 33 member 2)
- SMPD2 (sphingomyelin phosphodiesterase 2)
- SPATA2L (spermatogenesis associated 2 like)
- SPIRE2 (spire type actin nucleation factor 2)
- ST14 (ST14 transmembrane serine protease matriptase)
- SYNE4 (spectrin repeat containing nuclear envelope family member 4)
- TBL3 (transducin beta like 3)
- THEM6 (thioesterase superfamily member 6)
- TMEM141 (transmembrane protein 141)
- TMEM161A (transmembrane protein 161A)
- TMEM238 (transmembrane protein 238)
- TMEM89 (transmembrane protein 89)
- TOR2A (torsin family 2 member A)
- TPRN (taperin)
- TRAPPC5 (trafficking protein particle complex subunit 5)
- TRPT1 (tRNA phosphotransferase 1)
- UCKL1 (uridine-cytidine kinase 1 like 1)
- UQCRC1 (ubiquinol-cytochrome c reductase core protein 1)
- UQCRQ (ubiquinol-cytochrome c reductase complex III subunit VII)
- VPS51 (VPS51 subunit of GARP complex)
- YDJC (YdjC chitooligosaccharide deacetylase homolog)
- ZNF511 (zinc finger protein 511)
- ZNF524 (zinc finger protein 524)
